# positive regulation of protein binding

Organism: Homo sapiens
Source: Harmonizome dataset GO Biological Process Annotations 2015
Set type: biological process

Any process that activates or increases the frequency, rate or extent of protein binding. (Gene Ontology, GO_0032092)

Genes (57):
- ABL2 (ABL proto-oncogene 2, non-receptor tyrosine kinase)
- ADD1 (adducin 1)
- ADD2 (adducin 2)
- AKTIP (AKT interacting protein)
- ARRB1 (arrestin beta 1)
- BAMBI (BMP and activin membrane bound inhibitor)
- BMP4 (bone morphogenetic protein 4)
- CAPRIN2 (caprin family member 2)
- CDK5 (cyclin dependent kinase 5)
- CRBN (cereblon)
- CSF3 (colony stimulating factor 3)
- CTHRC1 (collagen triple helix repeat containing 1)
- EIF2AK3 (eukaryotic translation initiation factor 2 alpha kinase 3)
- EP300 (EP300 lysine acetyltransferase)
- EPB41 (erythrocyte membrane protein band 4.1)
- EPB41L5 (erythrocyte membrane protein band 4.1 like 5)
- FKBP1A (FKBP prolyl isomerase 1A)
- GCG (glucagon)
- GSK3B (glycogen synthase kinase 3 beta)
- HERPUD1 (homocysteine inducible ER protein with ubiquitin like domain 1)
- HIPK2 (homeodomain interacting protein kinase 2)
- HSP90AB1 (heat shock protein 90 alpha family class B member 1)
- ITGA2 (integrin subunit alpha 2)
- KRIT1 (KRIT1 ankyrin repeat containing)
- LFNG (LFNG O-fucosylpeptide 3-beta-N-acetylglucosaminyltransferase)
- LRRK2 (leucine rich repeat kinase 2)
- MAPRE1 (microtubule associated protein RP/EB family member 1)
- MAPRE3 (microtubule associated protein RP/EB family member 3)
- MEF2C (myocyte enhancer factor 2C)
- MEN1 (menin 1)
- MFNG (MFNG O-fucosylpeptide 3-beta-N-acetylglucosaminyltransferase)
- MMP9 (matrix metallopeptidase 9)
- NRP1 (neuropilin 1)
- PARK7 (Parkinsonism associated deglycase)
- PKD1 (polycystin 1, transient receptor potential channel interacting)
- PLCL1 (phospholipase C like 1 (inactive))
- PLCL2 (phospholipase C like 2)
- PLK2 (polo like kinase 2)
- PLXND1 (plexin D1)
- RALB (RAS like proto-oncogene B)
- RAN (RAN, member RAS oncogene family)
- RAPGEF2 (Rap guanine nucleotide exchange factor 2)
- RFNG (RFNG O-fucosylpeptide 3-beta-N-acetylglucosaminyltransferase)
- SPAG8 (sperm associated antigen 8)
- SPTA1 (spectrin alpha, erythrocytic 1)
- STING1 (stimulator of interferon response cGAMP interactor 1)
- STK3 (serine/threonine kinase 3)
- STK4 (serine/threonine kinase 4)
- TCF7L2 (transcription factor 7 like 2)
- TICAM1 (TIR domain containing adaptor molecule 1)
- TIRAP (TIR domain containing adaptor protein)
- TRAF2 (TNF receptor associated factor 2)
- TRAF4 (TNF receptor associated factor 4)
- TRIB3 (tribbles pseudokinase 3)
- USP33 (ubiquitin specific peptidase 33)
- VTN (vitronectin)
- WNT3A (Wnt family member 3A)

Link: http://amigo.geneontology.org/amigo/term/GO:0032092
